Organism: Xenopus tropicalis
Source: Gene Ontology annotations
Aspect: biological process
Further genes annotated only to more specific terms: 658
Evidence codes: IBA biological aspect of ancestor; IEA electronic annotation; IEP expression pattern; ISS sequence or structural similarity

Genes annotated directly (1):
- hmgb3 (high mobility group box 3): acts upstream of or within, IEP PMID:14745953

Genes annotated directly: acts upstream of or within, IEA (43):
- ankle2 (ankyrin repeat and LEM domain containing 2)
- cd9 (CD9 protein)
- celsr1 (cadherin EGF LAG seven-pass G-type receptor 1)
- cpn2.2 (carboxypeptidase N subunit 2 gene 2)
- crb2 (crumbs 2, cell polarity complex component)
- dll4 (delta-like 4)
- dner (delta/notch like EGF repeat containing)
- efnb3 (ephrin B3)
- gdnf (glial cell derived neurotrophic factor)
- ift122 (intraflagellar transport 122)
- il1rapl2 (interleukin 1 receptor accessory protein like 2)
- lnx2 (ligand of numb-protein X 2)
- lrrc15.2 (leucine-rich repeat-containing protein 15 gene 2)
- map1a (microtubule associated protein 1A)
- map1b (microtubule associated protein 1B)
- map1s (microtubule associated protein 1S)
- ndp (norrin cystine knot growth factor NDP)
- neurod1 (neuronal differentiation 1)
- neurod2 (neuronal differentiation 2)
- neurod4 (neuronal differentiation 4)
- neurod6 (neuronal differentiation 6)
- nhlh1 (nescient helix-loop-helix 1)
- nhlh2 (nescient helix-loop-helix 2)
- notch2 (notch 2)
- nr2e1 (nuclear receptor subfamily 2 group E member 1)
- nrg1 (neuregulin 1)
- nrg3 (neuregulin 3)
- nrn1 (neuritin 1)
- nrn1l (neuritin 1 like)
- nrtn (neurturin)
- numbl (numb homolog-like)
- otogl (otogelin like)
- pafah1b1 (platelet activating factor acetylhydrolase 1b regulatory subunit 1)
- plxna2 (plexin A2)
- pmp22 (peripheral myelin protein 22)
- proc.2 (protein C, inactivator of coagulation factors Va and VIIIa gene 2)
- prop1 (PROP paired-like homeobox 1)
- slit1 (slit guidance ligand 1)
- sspo (SCO-spondin)
- tbc1d23 (TBC1 domain family member 23)
- ugt8 (UDP glycosyltransferase 8)
- vldlr (very low density lipoprotein receptor)
- zc4h2 (zinc finger, C4H2 domain containing)

Genes annotated directly: acts upstream of or within, ISS (10):
- sox1 (SRY-box 1)
- sox2 (SRY-box 2)
- vangl2 (VANGL planar cell polarity protein 2)
- cer1 (cerberus 1, DAN family BMP antagonist)
- nlk.2 (nemo-like kinase, gene 2)
- sox11 (SRY-box 11)
- mdk (midkine)
- plppr1 (phospholipid phosphatase related 1)
- foxd1 (forkhead box D1)
- sox14 (SRY-box 14)

Genes annotated directly: acts upstream of or within, IEA | involved in, IBA (4):
agrn rbfox1 rbfox2 rbfox3

Genes annotated directly: involved in, IBA (76):
actl6a, actl6b, acvr1b, acvr1c, apc, apc2, arhgap4, axl, boc, cables1, cdon, cln8, cntnap1, cntnap2, cntnap4, cntnap5, dlg1, dlg2, dlg4, dpf1, ect2, egflam, fn1, gfra1, gfra2,
gfra3, gfra4, gfral, igf2bp3, intu, kctd12, kctd16, kctd8, lama2, lama4, ldb1, ldb2, LOC116407635, lrp5, lrp6, mamdc4, mertk, nav1, nav2, nav3, nhsl1, nova1, nr2f1, nr2f2, nr2f5,
nr2f6, nrsn1, nrxn1, nrxn2, nrxn3, pax3, pax5, pax7, pax8, ppt1, rad18, rxra, rxrb, rxrg, srgap1, tfap2a, tfap2b, tgfbr1, tgfbr2, tgfbr2l, tyro3, unc119, usp20, usp33, wdpcp,
XB5843935

GO term: nervous system development
The process whose specific outcome is the progression of nervous tissue over time, from its formation to its mature state.
Identifier: GO:0007399
Parent terms: is a system development; is a animal gross anatomical part developmental process
Child terms with annotated genes: ensheathment of neurons (21); synapse assembly (36); central nervous system development (170); peripheral nervous system development (8); notochord formation (1); prechordal plate formation (1); nerve development (12); neural tube development (19); neurogenesis (534); autonomic nervous system development (14); synapse maturation (6); ganglion development (1)
